lateral element assembly
Danio rerio, Gene Ontology annotations

The cell cycle process in which lateral elements are formed. Axial elements form a proteinaceous core between the two sister chromatids of each chromosome; the two axial elements then connect along their entire lengths by fine fibers known as transverse filaments, forming the lateral elements.

Identifier: GO:0051878
Parent terms: is a cellular component assembly; is a meiotic cell cycle process; part of synaptonemal complex assembly
Aspect: biological process
Evidence codes: IBA biological aspect of ancestor

Genes annotated directly (1):
- sycp1 (synaptonemal complex protein 1): involved in, IBA
